positive regulation of pentose-phosphate shunt
Rattus norvegicus, Gene Ontology annotations

Any process that activates or increases the frequency, rate or extent of pentose-phosphate shunt.

Identifier: GO:1905857
Parent terms: is a regulation of pentose-phosphate shunt; is a positive regulation of purine nucleotide metabolic process
Regulates: positively regulates pentose-phosphate shunt
Aspect: biological process
Evidence codes: IEA electronic annotation; ISO sequence orthology

Genes annotated directly (1):
- Tigar (TP53 induced glycolysis regulatory phosphatase): involved in, IEA; ISO
